GO term: endosome
Species: Saccharomyces cerevisiae S288C
Database: Gene Ontology annotations
Description: A vacuole to which materials ingested by endocytosis are delivered.
Identifier: GO:0005768
Parent terms: is a cytoplasmic vesicle; part of endomembrane system
Child terms with annotated genes: early endosome (28); late endosome (56); endosome membrane (115); CORVET complex (6); ESCRT complex (18); recycling endosome (2); TRAPPII protein complex (10)
Aspect: cellular component
Evidence codes: HDA high-throughput direct assay; IBA biological aspect of ancestor; IC inferred by curator; IDA direct assay; IEA electronic annotation; IMP mutant phenotype; IPI physical interaction; ISS sequence or structural similarity

Genes annotated directly (91):
- SRN2 (ESCRT-I subunit protein SRN2): located in, IDA PMID:11511343; IEA
- EAR1 (Ear1p): located in, HDA PMID:14562095; IDA PMID:18367543
- GEF1 (Gef1p): located in, IDA PMID:15710404
- APS1 (Aps1p): located in, ISS; IEA
- VTH1 (signal sequence-binding protein): located in, HDA PMID:14562095
- DOA4 (ubiquitin-specific protease DOA4): located in, IDA PMID:17145966
- ERS1 (cystinosin-like protein ERS1): located in, IDA PMID:15885099
- ENT5 (Ent5p): is active in, IBA | located in, IDA PMID:15107463
- CCZ1 (Ccz1p): located in, IDA PMID:20797862
- RRT2 (diphthamide synthase): located in, IDA PMID:21880895; IEA
- YKT6 (palmitoyltransferase YKT6): located in, IDA PMID:18541004
- VAB2 (Vab2p): located in, IDA PMID:23547030
- YPT32 (Rab family GTPase YPT32): located in, IDA PMID:15537705; IEA
- GCS1 (GTPase-activating protein GCS1): located in, IDA PMID:16452633
- DAP1 (Dap1p): located in, IDA PMID:17954932
- VPS29 (retromer subunit VPS29): is active in, IBA | located in, IPI with VPS35 PMID:9700157
- TLG1 (Tlg1p): located in, IDA PMID:9427746
- VPS4 (AAA family ATPase VPS4): is active in, IBA | located in, IDA PMID:9606181
- COS4 (Cos4p): located in, IDA PMID:25942624
- HSV2 (phosphatidylinositol-3,5-bisphosphate binding protein HSV2): located in, IDA PMID:18769150
- SNN1 (Snn1p): located in, HDA PMID:14562095; IDA PMID:23547030; IEA
- RCY1 (Rcy1p): located in, IDA PMID:15537705
- HSE1 (ESCRT-0 subunit protein HSE1): located in, IDA PMID:12055639
- YPT35 (Ypt35p): located in, HDA PMID:14562095; IDA PMID:30018089
- GPA1 (guanine nucleotide-binding protein subunit alpha): located in, IDA PMID:16839886
- MVB12 (ubiquitin-binding ESCRT-I subunit protein MVB12): located in, HDA PMID:14562095; IDA PMID:17135292; IDA PMID:17145965; IEA
- CSR1 (Csr1p): located in, IDA PMID:10848624; IDA PMID:12869188; IEA
- ATG21 (Atg21p): located in, IDA PMID:18769150
- COS3 (Cos3p): located in, IDA PMID:25942624
- COS1 (Cos1p): located in, IDA PMID:25942624
- DOP1 (Dop1p): is active in, IBA | located in, IDA PMID:20477991
- SNX41 (Snx41p): is active in, IBA | located in, IDA PMID:12554655; IEA
- ATG18 (phosphoinositide binding protein ATG18): located in, IDA PMID:18769150
- MON1 (guanine nucleotide exchange factor MON1): located in, IDA PMID:20797862
- GAP1 (amino acid permease GAP1): located in, IDA PMID:15039776
- EMP70 (Emp70p): is active in, IBA | located in, IDA PMID:8314797
- BLS1 (Bls1p): located in, HDA PMID:14562095; IDA PMID:23547030; IEA
- BLI1 (Bli1p): located in, HDA PMID:14562095; IDA PMID:23547030; IEA
- VFA1 (Vfa1p): is active in, IBA | located in, IDA PMID:21777356; IEA
- VPS41 (Vps41p): located in, HDA PMID:14562095
- TMS1 (Tms1p): is active in, IDA PMID:39271159
- COS12 (Cos12p): located in, ISS PMID:25942624
- HSP12 (lipid-binding protein HSP12): is active in, IBA | located in, IDA PMID:20797624
- VPS17 (retromer subunit VPS17): is active in, IBA | located in, IPI with VPS5 PMID:9700157
- ENT3 (Ent3p): is active in, IBA | located in, IDA PMID:12967568
- VPS35 (retromer subunit VPS35): located in, IPI with VPS29 PMID:9700157
- SIT1 (siderophore transporter): is active in, IBA | located in, IDA PMID:19469713
- PEP12 (SNAP receptor PEP12): located in, IMP PMID:8730101
- ARN1 (siderophore transporter): is active in, IBA | located in, IDA PMID:17344478
- COS2 (Cos2p): located in, IDA PMID:25942624
- SNC1 (SNAP receptor SNC1): located in, IDA PMID:16452633; IEA
- VPS27 (ESCRT-0 subunit protein VPS27): located in, IDA PMID:12055639
- MVP1 (Mvp1p): is active in, IBA | located in, IDA PMID:24567361
- COS5 (Cos5p): located in, IDA PMID:25942624
- YPP1 (Ypp1p): located in, IDA PMID:17576801
- PEP5 (tethering complex subunit PEP5): is active in, IBA | located in, IEA
- ATG20 (Atg20p): is active in, IBA | located in, IDA PMID:12554655
- NEO1 (aminophospholipid-translocating P4-type ATPase NEO1): is active in, IBA | located in, IDA PMID:15314152
- SYN8 (syntaxin): located in, IDA PMID:12453154; IEA
- VPS5 (sorting nexin 1): located in, IDA PMID:9175702; IDA PMID:9700157; IEA
- COS10 (Cos10p): located in, ISS PMID:25942624
- HFD1 (hexadecenal dehydrogenase): located in, HDA PMID:14562095
- RTT10 (tRNA (34-2'-O)-methyltransferase regulator RTT10): located in, IDA PMID:21880895; IEA
- IST1 (Ist1p): is active in, IDA PMID:36125415 | located in, HDA PMID:14562095; IDA PMID:18032584; IEA
- KXD1 (Kxd1p): is active in, IBA | located in, HDA PMID:14562095; IDA PMID:23547030; IEA
- COS9 (Cos9p): located in, ISS PMID:25942624
- MON2 (Mon2p): located in, IDA PMID:12052896
- CNL1 (Cnl1p): located in, IDA PMID:23547030
- VTA1 (Vta1p): located in, HDA PMID:14562095
- RFU1 (Rfu1p): located in, HDA PMID:14562095; IDA PMID:24962567; IEA
- SNC2 (SNAP receptor SNC2): located in, IDA PMID:16452633; IEA
- VPS28 (ESCRT-I subunit protein VPS28): located in, IDA PMID:11511343; IEA
- VPS16 (tethering complex subunit VPS16): is active in, IBA | located in, IEA
- VPS34 (phosphatidylinositol 3-kinase VPS34): is active in, IBA | located in, IDA PMID:16421251
- PSD2 (phosphatidylserine decarboxylase 2): located in, IDA PMID:20016005; IEA
- COS7 (Cos7p): located in, ISS PMID:25942624
- VPS68 (Vps68p): is active in, IDA PMID:39271159
- RIM20 (Rim20p): is active in, IDA PMID:36164978; IBA
- AGE1 (GTPase-activating protein AGE1): located in, IDA PMID:21135091
- STP22 (ubiquitin-binding ESCRT-I subunit protein STP22): located in, IDA PMID:11511343; IEA
- YPT31 (Rab family GTPase YPT31): located in, IDA PMID:15537705; IEA
- PDR17 (phosphatidylinositol transporter): located in, IDA PMID:20016005
- COS6 (Cos6p): located in, IDA PMID:25942624
- GYP6 (GTPase-activating protein GYP6): located in, IDA PMID:14610088
- SPO14 (phospholipase D): located in, IDA PMID:10848624
- BRO1 (Bro1p): is active in, IDA PMID:34908216; IBA | located in, IDA PMID:12668726; IDA PMID:15935782; IEA
- VPS13 (membrane morphogenesis protein VPS13): located in, IDA PMID:28864540; IDA PMID:32690699
- VPS3 (CORVET complex subunit VPS3): located in, IDA PMID:23417307
- PEP8 (retromer subunit PEP8): is active in, IBA | located in, IDA PMID:9700157
- SNX3 (Snx3p): located in, IDA PMID:17420293
- GLD1 (Gld1p): is active in, IDA PMID:29355480

Genes annotated directly: located in, IEA (4):
- SEC21 (coatomer subunit gamma)
- SEC7 (Arf family guanine nucleotide exchange factor SEC7)
- VPS8 (CORVET complex membrane-binding subunit VPS8)
- YPT52 (Rab family GTPase YPT52)

Genes annotated directly: is active in, IBA (13):
- VPS38 (Vps38p)
- NYV1 (Nyv1p)
- TMN2 (Tmn2p)
- ARN2 (siderophore transporter)
- ENT2 (epsin)
- ENT1 (epsin)
- ENT4 (Ent4p)
- GEX2 (glutathione exchanger)
- LSB6 (1-phosphatidylinositol 4-kinase LSB6)
- SEC4 (Rab family GTPase SEC4)
- GEX1 (glutathione exchanger)
- ENB1 (Enb1p)
- PEP3 (tethering complex subunit PEP3)

Complexes and other annotated entities (5):
- Adaptor complex AP-1: located in, IC PMID:17003107
- Adaptor complex AP-1R: located in, IC PMID:17003107
- BLOC-1 complex: located in, IDA PMID:23547030
- ESCRT-I complex: is active in, IDA PMID:11511343; IDA PMID:17145965
- VPS55-VPS68 sorting complex: is active in, IDA PMID:18216282

Further genes annotated to more specific terms (87):
AKR1, ALY1, ALY2, ANY1, APL5, APM2, AST1, ATG15, ATX2, BET3, BET5, BPH1, BTN2, CAN1, CDC50, CHM7, DID2, DID4, DNF1, DNF3, DOA1, DRS2, END3, FAB1, GTR1,
GTR2, GYP7, KTD1, LCB4, LST8, LTV1, MEH1, MIL1, MRL1, MSB3, NHX1, PAN1, PEP7, PIB1, PTM1, RAV2, RHO1, RSP5, SLA1, SLM4, SMF2, SNA3, SNF7, SNF8, SNX4,
SSH4, STV1, SWH1, TCA17, TDA3, TLG2, TOR1, TRS120, TRS130, TRS20, TRS23, TRS31, TRS33, TRS65, VAC14, VPS1, VPS15, VPS20, VPS21, VPS24, VPS25, VPS30, VPS33, VPS36, VPS501,
VPS51, VPS52, VPS53, VPS54, VPS55, VPS60, VPS9, VTI1, YHC3, YPT10, YPT53, YPT7
